Organism: Nakaseomyces glabratus CBS 138
Source: Candida Genome Database phenotype annotations

Genes whose perturbation gives this phenotype (1):
- HAA1 (Haa1p): null, haploid, classical genetics PMID:27815348

Phenotype: resistance to chemicals: decreased (lactate)
Parent terms: is a resistance to chemicals: decreased
